# negative regulation of actin filament polymerization

Organism: Schizosaccharomyces pombe
Source: Gene Ontology annotations
Aspect: biological process
Evidence codes: IEA electronic annotation

Any process that stops, prevents, or reduces the frequency, rate or extent of actin polymerization.

Genes annotated directly (1):
- twf1 (twinfilin): involved in, IEA

Further genes annotated to more specific terms (3):
- acp1 (F-actin-capping protein alpha subunit)
- acp2 (F-actin-capping protein beta subunit acp2)
- cdc12 (cytokinetic formin Cdc12)

Identifier: GO:0030837
Synonyms: down regulation of actin filament polymerization; down-regulation of actin filament polymerization; downregulation of actin filament polymerization; negative regulation of actin polymerization
Parent terms: is a regulation of actin filament polymerization; is a negative regulation of protein polymerization; is a negative regulation of cytoskeleton organization; is a negative regulation of supramolecular fiber organization
Regulates: negatively regulates actin filament polymerization
Child terms with annotated genes: actin filament capping (4)
